# insulin resistance

Organism: Rattus norvegicus
Source: Rat Genome Database, Mammalian Phenotype annotations

diminished effectiveness of insulin in lowering plasma glucose levels

Genes whose perturbation gives this phenotype (5):
- Adcy3 (adenylate cyclase 3): PMID:39632398
- Krtcap3 (keratinocyte associated protein 3): PMID:36212147
- Lepr (leptin receptor): PMID:27465994
- Pparg (peroxisome proliferator-activated receptor gamma): PMID:27381370
- Tbc1d4 (TBC1 domain family, member 4): PMID:32053588; PMID:31034517

Identifier: MP:0005331
Synonyms: decreased insulin sensitivity; impaired insulin sensitivity; reduced insulin sensitivity
Parent terms: is a abnormal glucose homeostasis
